Organism: Homo sapiens
Source: Gene Ontology annotations
Aspect: biological process
Evidence codes: IBA biological aspect of ancestor; IDA direct assay; IEA electronic annotation; IGI genetic interaction; IMP mutant phenotype; ISS sequence or structural similarity

Genes annotated directly (39):
- EGFR (epidermal growth factor receptor): acts upstream of, IMP PMID:18483258
- AKT1 (AKT serine/threonine kinase 1): acts upstream of, IMP PMID:18483258
- PTENP1-AS (PTENP1 antisense RNA): involved in, IMP PMID:23435381
- STOX1 (storkhead box 1): involved in, IMP PMID:22253775
- PIM1 (Pim-1 proto-oncogene, serine/threonine kinase): involved in, IMP PMID:18593906
- MIR372 (microRNA 372): involved in, IDA PMID:20190813
- STIL (STIL centriolar assembly protein): involved in, IDA PMID:22020124
- PLCB1 (phospholipase C beta 1): involved in, ISS; IEA
- CCND2 (cyclin D2): involved in, IMP PMID:24130168; IBA
- MBLAC1 (metallo-beta-lactamase domain containing 1): involved in, IMP PMID:30507380
- MIR515-1 (microRNA 515-1): involved in, IMP PMID:20190813
- UBE2E2 (ubiquitin conjugating enzyme E2 E2): acts upstream of or within, IGI with CDKN1A PMID:21628527
- LSM11 (LSM11, U7 small nuclear RNA associated): involved in, IMP PMID:16914750
- MIR495 (microRNA 495): involved in, IDA (occurs in endothelial cell of umbilical vein) PMID:25466836
- RGCC (regulator of cell cycle): involved in, IDA (occurs in aortic smooth muscle cell; part of positive regulation of vascular associated smooth muscle cell proliferation) PMID:11687586; IMP PMID:19162005; IBA
- LSM10 (LSM10, U7 small nuclear RNA associated): involved in, IMP PMID:16914750
- ADAMTS1 (ADAM metallopeptidase with thrombospondin type 1 motif 1): involved in, IGI with RNAcentral:URS00003A19A3_9606 (occurs in vascular associated smooth muscle cell) PMID:28890348
- KMT2E (lysine methyltransferase 2E (inactive)): involved in, IMP PMID:23629655
- MIR208A (microRNA 208a): involved in, ISS (occurs in aorta; part of cellular response to insulin stimulus; occurs in vascular associated smooth muscle cell)
- CPAP (centrosome assembly and centriole elongation protein): involved in, IDA PMID:22020124
- AIF1 (allograft inflammatory factor 1): involved in, IDA (occurs in vascular associated smooth muscle cell) PMID:11557666; IDA PMID:15117732; IDA PMID:19745784
- MIR29A (microRNA 29a): involved in, IDA (occurs in endothelial cell of umbilical vein) PMID:23541945
- MIR221 (microRNA 221): involved in, IDA (part of cellular response to growth factor stimulus) PMID:18413744
- SASS6 (SAS-6 centriolar assembly protein): involved in, IDA PMID:22020124
- ANKRD17 (ankyrin repeat domain 17): involved in, IMP PMID:19150984
- MIR520A (microRNA 520a): involved in, IDA PMID:20190813
- RPTOR (regulatory associated protein of MTOR complex 1): involved in, IMP PMID:18426977
- ADAM17 (ADAM metallopeptidase domain 17): involved in, IMP PMID:18483258
- MIR520H (microRNA 520h): involved in, IMP PMID:20190813
- MIR519D (microRNA 519d): involved in, IDA PMID:20190813; IMP PMID:20190813
- EIF4G1 (eukaryotic translation initiation factor 4 gamma 1): involved in, IMP PMID:18426977
- TFDP1 (transcription factor Dp-1): involved in, IDA PMID:17062573
- RRM2 (ribonucleotide reductase regulatory subunit M2): involved in, IDA PMID:24253041
- MIR214 (microRNA 214): involved in, IDA (occurs in smooth muscle cell of the pulmonary artery; part of cellular response to hypoxia) PMID:27144530
- CPSF3 (cleavage and polyadenylation specific factor 3): involved in, IMP PMID:30507380
- DDX3X (DEAD-box helicase 3 X-linked): involved in, IMP PMID:20837705
- MIR222 (microRNA 222): involved in, IDA (part of cellular response to growth factor stimulus) PMID:18413744
- RRM1 (ribonucleotide reductase catalytic subunit M1): involved in, IDA PMID:24253041
- FGF10 (fibroblast growth factor 10): involved in, IDA PMID:17188682

Genes annotated directly: involved in, IEA (5):
CYP1A1 DDR2 KCNA5 RDX TERT

Genes annotated directly: involved in, IBA (4):
- CCND1 (cyclin D1)
- CCND3 (cyclin D3)
- CCNE1 (cyclin E1)
- CCNE2 (cyclin E2)

Complexes and other annotated entities (2):
- CPAP-STIL complex: involved in, IDA PMID:22020124
- Ribonucleoside-diphosphate reductase RR1 complex, RRM2 variant: involved in, IDA PMID:24253041

Further genes annotated to more specific terms (3):
- CDC6 (cell division cycle 6)
- CDK10 (cyclin dependent kinase 10)
- MTBP (MDM2 binding protein)

GO term: positive regulation of G1/S transition of mitotic cell cycle
Any signaling pathway that increases or activates a cell cycle cyclin-dependent protein kinase to modulate the switch from G1 phase to S phase of the mitotic cell cycle.
Identifier: GO:1900087
Synonyms: up regulation of G1/S transition of mitotic cell cycle; up-regulation of G1/S transition of mitotic cell cycle; upregulation of G1/S transition of mitotic cell cycle
Parent terms: is a positive regulation of mitotic cell cycle phase transition; is a positive regulation of cell cycle G1/S phase transition; is a regulation of G1/S transition of mitotic cell cycle
Regulates: positively regulates G1/S transition of mitotic cell cycle
Child terms with annotated genes: traversing start control point of mitotic cell cycle (3)
